Organism: Caenorhabditis elegans
Source: Gene Ontology annotations
Aspect: molecular function
Evidence codes: IBA biological aspect of ancestor; IEA electronic annotation

Genes annotated directly (1):
- C13B9.2: enables, IEA; IBA

GO term: glycerate kinase activity
Catalysis of the reaction: D-glycerate + ATP = 3-phospho-D-glycerate + ADP + 2 H+.
Identifier: GO:0008887
Parent terms: is a kinase activity; is a phosphotransferase activity, alcohol group as acceptor
